autosomal dominant nonsyndromic deafness 88
Rattus norvegicus, Alliance of Genome Resources disease annotations

An autosomal dominant nonsyndromic deafness characterized by postlingual progressive severe sensorineural hearing loss with tinnitus that has material basis in heterozygous mutation in the EPHA10 gene on chromosome 1p34.

Identifier: DOID:0070611
Synonyms: deafness, autosomal dominant 88; DFNA88; hearing loss, autosomal dominant 88
Parent terms: is a autosomal dominant nonsyndromic deafness
Evidence codes: IEA electronic annotation

Associated genes (1):
- Epha10 (EPH receptor A10): implicated via orthology, IEA based on EPHA10 (Hsa)
